determination of liver left/right asymmetry (GO:0071910)
Homo sapiens, miEAA, GO Annotations indirect mature

microRNAs (69):
- hsa-miR-106b-5p
- hsa-miR-1208
- hsa-miR-124-3p
- hsa-miR-133a-3p
- hsa-miR-133b
- hsa-miR-155-5p
- hsa-miR-17-5p
- hsa-miR-192-5p
- hsa-miR-19a-5p
- hsa-miR-19b-1-5p
- hsa-miR-19b-2-5p
- hsa-miR-21-5p
- hsa-miR-215-5p
- hsa-miR-221-5p
- hsa-miR-26b-5p
- hsa-miR-3117-5p
- hsa-miR-3121-5p
- hsa-miR-3123
- hsa-miR-3124-3p
- hsa-miR-3176
- hsa-miR-3187-3p
- hsa-miR-335-3p
- hsa-miR-3663-5p
- hsa-miR-3680-3p
- hsa-miR-3922-3p
- hsa-miR-3925-5p
- hsa-miR-3927-3p
- hsa-miR-421
- hsa-miR-4435
- hsa-miR-4451
- hsa-miR-450b-5p
- hsa-miR-452-5p
- hsa-miR-4640-5p
- hsa-miR-4676-3p
- hsa-miR-4701-5p
- hsa-miR-4709-5p
- hsa-miR-4726-5p
- hsa-miR-4742-3p
- hsa-miR-4755-3p
- hsa-miR-4757-5p
- hsa-miR-4781-3p
- hsa-miR-507
- hsa-miR-514a-3p
- hsa-miR-514b-3p
- hsa-miR-515-5p
- hsa-miR-519d-5p
- hsa-miR-519e-5p
- hsa-miR-548s
- hsa-miR-557
- hsa-miR-5587-5p
- hsa-miR-5695
- hsa-miR-588
- hsa-miR-6131
- hsa-miR-6508-3p
- hsa-miR-6724-5p
- hsa-miR-6740-5p
- hsa-miR-6744-3p
- hsa-miR-6757-3p
- hsa-miR-6773-5p
- hsa-miR-6831-5p
- hsa-miR-6832-5p
- hsa-miR-6843-3p
- hsa-miR-6848-3p
- hsa-miR-6878-3p
- hsa-miR-758-3p
- hsa-miR-8064
- hsa-miR-8073
- hsa-miR-892c-3p
- hsa-miR-93-5p
